Organism: Mus musculus
Source: Gene Ontology annotations
Aspect: molecular function
Evidence codes: EXP inferred from experiment; IDA direct assay; IEA electronic annotation; ISO sequence orthology; ISS sequence or structural similarity

Genes annotated directly (2):
- Slc38a5 (solute carrier family 38, member 5): enables, ISS; ISO
- Slc38a3 (solute carrier family 38, member 3): enables, IDA PMID:15899884; EXP PMID:18689705; EXP PMID:29561757; ISO; 1 more

GO term: L-histidine, sodium:proton antiporter activity
Enables the transfer of a solute or solutes from one side of a membrane to the other according to the reaction: H+(in) + L-histidine(out) + Na+(out) = H+(out) + L-histidine(in) + Na+(in).
Identifier: GO:0140832
Parent terms: is a L-histidine transmembrane transporter activity; is a sodium:proton antiporter activity; is a azole:proton antiporter activity; is a amino acid:monoatomic cation antiporter activity
